Gene set: PMC9528698-NIHMS1835045-supplement-Supp Table 47.xlsx-TTN control-Gene TTN
Species: Homo sapiens
Database: Enrichr library Rummagene kinases
Study: PMC9528698
Set type: gene sets mined from supplementary tables of open-access papers
Resource: https://rummagene.com/

Genes (37):
ACTC1, ANKRD55, BCL11B, BMP6, CELF2, CHST11, CPT1A, DDIT4, DES, FCRL3, FCRL5, FKBP5, LEF1, LINGO2, MB, MGAT4A, MYL2, MYL3, NPPA, NPPB, PLEKHG3, PRR5, PRSS23, PTH2R, RNLS,
S100A1, SERINC5, SLC25A4, SPON2, TFEB, TMC7, TNNC1, TNNI3, TPM1, TRERF1, TXNIP, XYLT1
